FGFR4 messenger RNA (FGFR4 mRNA)
Therapeutic Target Database, clinical trial target

Gene: FGFR4
Synonyms: TKF (mRNA); JTK2 (mRNA); FGFR-4 (mRNA); CD334 (mRNA)
Class: mRNA target
EC number: EC 2.7.10.1
Function: Required for normal down-regulation of the expression of CYP7A1, the rate-limiting enzyme in bile acid synthesis, in response to FGF19. Phosphorylates PLCG1 and FRS2. Ligand binding leads to the activation of several signaling cascades. Activation of PLCG1 leads to the production of the cellular signaling molecules diacylglycerol and inositol 1,4,5-trisphosphate. Phosphorylation of FRS2 triggers recruitment of GRB2, GAB1, PIK3R1 and SOS1, and mediates activation of RAS, MAPK1/ERK2, MAPK3/ERK1 and the MAP kinase signaling pathway, as well as of the AKT1 signaling pathway. Promotes SRC-dependent phosphorylation of the matrix protease MMP14 and its lysosomal degradation. FGFR4 signaling is down-regulated by receptor internalization and degradation; MMP14 promotes internalization and degradation of FGFR4. Mutations that lead to constitutive kinase activation or impair normal FGFR4 inactivation lead to aberrant signaling. Tyrosine-protein kinase that acts as cell-surface receptor for fibroblast growth factors and plays a role in the regulation of cell proliferation, differentiation and migration, and in regulation of lipid metabolism, bile acid biosynthesis, glucose uptake, vitamin D metabolism and phosphate homeostasis.

Drugs by highest clinical status
Phase 2: ISIS-FGFR4
Phase 1/2: FGF401 (antagonist)
Phase 1: H3B-6527 (inhibitor); BLU-554 (inhibitor)
Terminated: PD-0183812 (inhibitor)
Investigative: Ro-4396686 (inhibitor)
